Organism: Homo sapiens
Source: Harmonizome dataset InterPro Predicted Protein Domain Annotations
Set type: protein domain
Association: protein-protein domain associations by sequence similarity to domain signatures
Measurement: association by computational motif search

Genes (9):
NBPF1 NBPF11 NBPF15 NBPF3 NBPF4 NBPF6 NBPF7P NBPF9 PDE4DIP

Set: Neuroblastoma breakpoint family (NBPF) domain
Link: https://www.ebi.ac.uk/interpro/entry/IPR010630
